# developmental and epileptic encephalopathy 79

Organism: Danio rerio
Source: Alliance of Genome Resources disease annotations
Evidence codes: IEA electronic annotation

A developmental and epileptic encephalopathy characterized by onset in the first months of life of refractory seizures, severely impaired psychomotor development, hypomyelination, cerebral atrophy, and thinning of the corpus callosum that has material basis in heterozygous mutation in the GABRA5 gene on chromosome 15q12.

Associated genes (1):
- gabra5 (gamma-aminobutyric acid type A receptor subunit alpha5): implicated via orthology, IEA based on GABRA5 (Hsa)

Identifier: DOID:0112215
Synonyms: DEE79; early infantile epileptic encephalopathy 79; EIEE79; GABRA5-RELATED CONDITION
Parent terms: is a early infantile epileptic encephalopathy; is a autosomal dominant disease; is a developmental and epileptic encephalopathy
